Organism: Homo sapiens
Source: Probes & Drugs

Targets (4):
- MC3R (melanocortin 3 receptor): cellular pActivity 7.0
- MC4R (melanocortin 4 receptor): cellular pActivity 8.47
- MC1R (melanocortin 1 receptor): cellular pActivity 6.85
- MC5R (melanocortin 5 receptor): cellular pActivity 8.13

Compound: Ac-His-DPhe(3,4-diCl)-Arg-Trp-NH2
